Brown adipocyte, Undefined
Homo sapiens, CellMarker 2.0

Cell Ontology: CL:0000449
Papers: Structural basis of cytokine-mediated activation of ALK family receptors. Nature 2021 (PMID 34646012)
Tissue: Undefined
Condition: normal

Marker genes (1):
- CYP2E1 (cytochrome P450 family 2 subfamily E member 1): experiment (PMID 34646012)
